# AWBR

Organism: Caenorhabditis elegans
Source: WormBase anatomy annotations

Amphid wing cells, neurons having ciliated sheet-like sensory endings closely associated with amphid sheath

Genes expressed here (91):
- srz-27 (pseudo): uncertain, WBPaper00053510
- ceh-9 (Homeobox protein ceh-9): WBPaper00060123; WBPaper00060815
- daf-25 (Dauer abnormal formation protein 25): WBPaper00037836
- ceh-30 (Homeobox protein ceh-30): WBPaper00060123 | enriched, WBPaper00061340
- dkf-1 (Serine/threonine-protein kinase dkf-1): WBPaper00027322
- kin-29 (Serine/threonine-protein kinase kin-29): WBPaper00005098
- odr-4 (Odorant response abnormal protein 4): WBPaper00003063; WBPaper00044965 | enriched, WBPaper00061340
- pef-1 (Serine/threonine-protein phosphatase with EF-hands pef-1): WBPaper00004766
- spp-9 (Saposin B-type domain-containing protein): WBPaper00060063
- srd-23 (Serpentine Receptor, class D (Delta)): WBPaper00024671; WBPaper00044991 | enriched, WBPaper00061340
- sru-38 (Serpentine Receptor, class T): WBPaper00024671; WBPaper00044991 | enriched, WBPaper00061340
- srb-16 (Serpentine receptor class beta-16): WBPaper00051449
- srab-16 (Serpentine Receptor, class AB (Class A-like);Transposase): WBPaper00035482; WBPaper00044991
- unc-17 (Vesicular acetylcholine transporter unc-17): WBPaper00049020; WBPaper00060815
- nlp-9 (Neuropeptide-Like Protein): WBPaper00004975
- kqt-3 (Potassium voltage-gated channel subfamily KQT member 1): WBPaper00025059
- amx-1 (Lysine-specific histone demethylase 1B homolog): uncertain, WBPaper00050558
- unc-8 (Degenerin unc-8): WBPaper00060815
- rdl-1 (Rentinal Degeneration 3-Like): WBPaper00053500 | enriched, WBPaper00061340
- ncs-1 (Neuronal calcium sensor 1): WBPaper00004666; WBPaper00050713 | enriched, WBPaper00061340
- str-44 (Seven TM Receptor): WBPaper00035482; WBPaper00044991
- str-1 (Seven TM Receptor): WBPaper00002917; WBPaper00029131; WBPaper00044991
- aho-3 (Alpha/beta hydrolase domain-containing protein aho-3): WBPaper00040997
- trpa-1 (Ion transport domain-containing protein;Transient receptor potential cation channel subfamily A member 1 homolog): WBPaper00029313
- nlp-3 (Neuropeptide-Like Protein): WBPaper00004975; WBPaper00024671; WBPaper00056096 | enriched, WBPaper00061340
- mks-5 (Protein fantom): WBPaper00039789 | enriched, WBPaper00061340
- glna-3 (Putative glutaminase 3): WBPaper00052864
- exc-7 (RRM domain-containing protein): WBPaper00058767
- lim-4 (LIM/homeobox protein lim-4): WBPaper00003593; WBPaper00026818; WBPaper00049020; 2 more | enriched, WBPaper00061340
- gpc-1 (Guanine nucleotide-binding protein subunit gamma): WBPaper00005150 | enriched, WBPaper00061340
- daf-11 (Receptor-type guanylate cyclase daf-11;guanylate cyclase): WBPaper00003992; WBPaper00024671; WBPaper00059441 | enriched, WBPaper00061340
- srsx-3 (G-protein coupled receptors family 1 profile domain-containing protein): WBPaper00024671; WBPaper00044991; WBPaper00049114; 1 more
- npr-5 (G-protein coupled receptors family 1 profile domain-containing protein): WBPaper00033064
- gpa-6 (Guanine nucleotide-binding protein alpha-6 subunit): WBPaper00024365
- srab-1 (G_PROTEIN_RECEP_F1_2 domain-containing protein): WBPaper00024667
- wrk-1 (Ig-like domain-containing protein): WBPaper00033047
- kap-1 (Kinesin-associated protein): WBPaper00035482
- unc-9 (Innexin;Innexin unc-9): WBPaper00034741
- mec-2 (Band 7 domain-containing protein;Mechanosensory protein 2): WBPaper00062197
- dsc-1 (Homeobox protein dsc-1): WBPaper00026870
- qui-1 (Protein qui-1): enriched, WBPaper00061340 | uncertain, WBPaper00062520
- inx-19 (Innexin-19): WBPaper00029404; WBPaper00041675; WBPaper00060815
- selt-1.1 (Thioredoxin reductase-like selenoprotein T homolog selt-1.1): WBPaper00051003
- myrf-1 (Myelin regulatory factor homolog 1, N-terminal): WBPaper00040293
- nhr-67 (Nuclear hormone receptor family member nhr-67): WBPaper00035106
- ser-6 (G-protein coupled receptors family 1 profile domain-containing protein): WBPaper00040457
- ace-2 (Carboxylic ester hydrolase): uncertain, WBPaper00006040
- selt-1.2 (Thioredoxin reductase-like selenoprotein T homolog selt-1.2): WBPaper00051003
- tub-1 (Tubby protein homolog 1): WBPaper00026699 | enriched, WBPaper00061340
- lin-41 (Protein lin-41): WBPaper00061922
- mir-124 (ncRNA): WBPaper00035973
- odr-8 (Ufm1-specific protease): WBPaper00044965
- fkh-2 (Forkhead box protein fkh-2): WBPaper00029400
- ceh-41 (Homeobox domain-containing protein): WBPaper00060123 | enriched, WBPaper00061340
- odr-3 (Guanine nucleotide-binding protein alpha-17 subunit): WBPaper00002917; WBPaper00002996; WBPaper00024365; 1 more | enriched, WBPaper00061340
- pnc-1 (nicotinamidase): WBPaper00045161 | enriched, WBPaper00061340
- cho-1 (High-affinity choline transporter 1): WBPaper00049020; WBPaper00060815
- str-220 (Serpentine receptor class r-10): WBPaper00024671
- srab-4 (Serpentine Receptor, class AB (Class A-like)): WBPaper00024667
- ceh-48 (One cut domain family member): WBPaper00060123 | enriched, WBPaper00061340
- osm-6 (Intraflagellar transport protein 52 C-terminal domain-containing protein): WBPaper00002980 | enriched, WBPaper00061340
- lst-1 (Lateral signaling target 1 protein): WBPaper00006194
- tax-2 (Cyclic nucleotide-binding domain-containing protein): WBPaper00002584; WBPaper00060815 | enriched, WBPaper00061340
- str-163 (Serpentine receptor class r-10): WBPaper00035482; WBPaper00044991
- sox-2 (HMG box domain-containing protein;Transcription factor sox-2): WBPaper00047042; WBPaper00048517 | enriched, WBPaper00061340
- arcp-1 (ANK_REP_REGION domain-containing protein): WBPaper00058877 | enriched, WBPaper00061340
- dyf-13 (Intraflagellar transport protein 56 homolog): enriched, WBPaper00061340 | uncertain, WBPaper00024671
- dmd-9 (DM domain-containing protein): WBPaper00064718
- dgk-3 (putative diacylglycerol kinase 3): WBPaper00024671 | enriched, WBPaper00061340
- srb-13 (Serpentine receptor class beta-13): WBPaper00051449
- lin-4 (ncRNA): WBPaper00041184
- arr-1 (Beta-arrestin arr-1): WBPaper00025173
- tax-4 (Cyclic nucleotide-gated channel): WBPaper00002585
- ttx-7 (Inositol monophosphatase ttx-7): WBPaper00028886 | enriched, WBPaper00061340
- tbb-4 (Tubulin beta-4 chain): WBPaper00036195 | enriched, WBPaper00061340
- mef-2 (MEF2 transcription factor homolog): WBPaper00028910
- osm-3 (Osmotic avoidance abnormal protein 3): WBPaper00035482
- ptp-3 (Tyrosine-protein phosphatase Lar-like;protein-tyrosine-phosphatase): WBPaper00055062
- ceh-37 (Homeobox domain-containing protein;Homeobox protein ceh-37): WBPaper00006146; WBPaper00024671; WBPaper00060123
- rgs-3 (RGS domain-containing protein;Regulator of G-protein signaling rgs-3): WBPaper00028963 | enriched, WBPaper00061340
- oig-8 (Ig-like domain-containing protein): WBPaper00051345
- arrd-4 (Arrestin C-terminal-like domain-containing protein): WBPaper00060815; WBPaper00024994 | enriched, WBPaper00061340
- ser-5 (G-protein coupled receptors family 1 profile domain-containing protein): WBPaper00032881
- cng-3 (Cyclic nucleotide-binding domain-containing protein): WBPaper00060815; WBPaper00024571; WBPaper00043992
- ift-81 (Intraflagellar transport protein 81 homolog): WBPaper00030726 | enriched, WBPaper00061340
- sprr-2 (Sex peptide receptor-related protein 2): WBPaper00056242
- egl-30 (Guanine nucleotide-binding protein subunit alpha): WBPaper00041990
- srab-24 (G_PROTEIN_RECEP_F1_2 domain-containing protein): WBPaper00035482 | enriched, WBPaper00061340 | uncertain, WBPaper00053510
- tbx-2 (T-box protein 2): WBPaper00006381
- hda-4 (Histone deacetylase 4): WBPaper00028910
- odr-1 (guanylate cyclase): WBPaper00002839; WBPaper00024671; WBPaper00048517; 1 more | enriched, WBPaper00061340

Genes expressed here: WBPaper00024994 | enriched, WBPaper00061340 (6):
- nphp-1 (Nephrocystin-1-like protein)
- cank-26 (Cilia- and flagella-associated protein 157)
- dyf-11 (TRAF3-interacting protein 1)
- K07C11.10 (BBSome-interacting protein 1)
- Y55D5A.1 (Mediator complex subunit 8)
- C33A12.4 (TFIP11)

Genes expressed here: WBPaper00053510 (7):
sra-23 srd-11 sre-43 srh-211 srv-5 srx-14 srxa-1

Genes expressed here: WBPaper00060123 (12):
- ceh-74 (Homeobox domain-containing protein)
- ceh-39 (Homeobox protein ceh-39)
- ceh-89 (Homeodomain-only protein)
- ceh-58 (Homeobox domain-containing protein)
- ceh-88 (Homeobox domain-containing protein)
- ceh-82 (Homeobox domain-containing protein)
- zfh-2 (Zinc Finger and Homeobox;Zinc finger homeobox protein 4;Zinc finger protein)
- ceh-18 (Homeobox protein ceh-18;POU domain protein)
- ceh-38 (Homeobox protein ceh-38;One cut domain family member)
- ceh-44 (Homeobox protein cut-like ceh-44)
- ceh-21 (Homeobox protein ceh-21)
- ceh-100 (Homeobox domain-containing protein)

Genes expressed here: enriched, WBPaper00061340 (443):
B0198.3, C17E4.19, Y6B3B.1, Y71F9AL.6, ptb-1, rpi-1, F10C1.9, F46H5.5, nhr-230, mks-6, cwp-2, che-13, tbc-17, T27A10.2, gtnt-33, bbs-1, F49H12.3, hda-2, catp-3, ceh-75, Y48C3A.5, hlh-14, C03C10.5, unc-2, C17H11.2,
ccep-290, Y44E3A.1, lgc-20, T08G5.15, sto-1, trpp-4, M01A8.1, lntl-1, bbs-5, srg-30, F09E5.12, cnnm-1, daf-19, mab-20, srg-7, tmem-189, hda-5, F29A7.8, F44E5.5, nhr-283, egl-46, T26A8.3, F48E3.9, xbx-1, rab-28,
F53G12.4, famh-161, mksr-1, plx-2, pghm-1, fbxb-45, C06E2.1, sox-4, F42G2.5, C35E7.11, sdpn-1, dhhc-11, F46F2.5, H43I07.4, ceh-57, R04E5.7, C27A2.8, pcmd-1, eri-6, fbxb-106, pdl-1, C25B8.8, Y54F10BM.9, ZK287.1, ZK1236.9,
C35E7.2, ZK430.5, daf-3, spig-12, F56F10.2, F18A11.5, F53C3.4, nssp-1, Y73F8A.5, F41E7.9, fbxa-27, tsp-20, anoh-1, mks-1, nssp-91, R06C1.6, acs-13, ador-1, C04B4.4, trx-1, dyf-3, K12H6.12, B0250.18, fbxb-18, rep-1,
tmem-107, dyf-7, sru-39, cfap-20, fbxb-100, M01D1.12, F01E11.3, F13E9.11, H06I04.5, nssp-28, bbs-2, srv-31, gpb-1, dyf-2, fbxc-53, che-10, nssp-81, C43H6.6, R01E6.7, tmem-231, E02A10.3, srt-12, fbxb-115, che-6, fmil-1,
T01B10.5, lin-2, F33A8.7, rip-1, ZK856.14, F53B1.2, ZC13.2, wdr-60, clc-7, ZC328.3, mbr-1, lag-1, ZC443.2, tmem-138, dro-1, T05C12.8, bbs-9, bbs-8, uba-1, D1007.3, F59G1.4, T24B8.7, str-109, C14E2.4, nssp-84,
met-1, fbxb-78, cest-29, cert-1, F54D5.9, cutl-26, ZC373.5, ZK792.7, fbxb-77, lin-24, Y39B6A.9, T02E9.5, osm-1, R07E5.17, aakg-3, gtnt-48, cec-8, nhr-47, syd-9, T05G5.5, hrg-6, ttc-39B, egl-2, C34F6.5, B0228.1,
jbts-14, maph-9, K08E7.6, fbxc-15, cysl-1, F08C6.5, T02C1.2, R05D7.3, sri-47, hlh-3, daf-7, wdr-31, zchc-1A, Y52B11B.1, tbc-7, cla-1, K01A2.10, dyf-1, hsp-16.41, ift-74, F59B1.4, F39H12.3, ZC21.10, xbx-4, F07C6.4,
C02B10.3, del-2, aqp-12, hot-4, rpi-2, tbc-20, mks-2, W04A8.3, lon-2, ZK682.7, sdz-14, nhr-198, Y17D7B.10, C35D10.12, cpna-4, fmi-1, tag-4, cil-7, F54H5.14, R01H2.8, srh-30, tmem-17, C29H12.6, che-7, nud-1,
snf-1, Y53G8AM.4, K04F10.2, F33E2.5, ttbk-7, mfb-1, C06E7.4, dylt-2, ZK809.5, nhr-197, daf-18, pde-1, ceh-62, tctn-1, gogo-1, bbs-4, efn-2, Y106G6G.4, str-240, egl-43, C04A11.2, C17E4.2, F17A9.4, nphp-4, che-2,
dpy-8, trx-4, tcl-2, rsef-1, fbxb-114, ptp-1, F10E9.1, gpa-3, ifta-1, clp-6, efn-4, clc-6, dyf-17, ccep-135, tbc-18, C44B11.6, F21C10.3, cat-6, nex-4, hsp-16.48, lst-5, R02D5.6, igcm-1, nekl-1, C05C9.2,
C44B11.1, magu-2, che-12, unc-83, F19G12.3, dzpr-1, glb-25, PDB1.1, C33E10.1, K05B2.2, dnj-25, eva-1, F38B7.10, fbxb-44, kqt-1, Y13C8A.1, tkr-3, Y113G7A.14, clc-27, ceh-90, osm-12, tli-1, ist-1, C03C10.2, lact-4,
Y106G6H.13, nlg-1, sti-1, dom-3, casy-1, F55A4.3, dyf-18, F38B7.3, arl-3, T01D3.3, nssp-67, C08F1.6, bkip-1, fbxb-70, nlp-47, hsp-16.2, T02G5.3, unc-33, F55D12.1, lin-49, ten-1, C23G10.10, ift-139, ral-1, T13A10.2,
fbl-1, C17E4.20, F58F9.1, mksr-2, fbxc-25, fkh-8, zhp-3, ugt-50, fbxa-103, klp-13, K02E10.5, fbxb-26, fbxa-24, mlh-1, rund-1, del-3, T13C2.7, T02E1.8, lelo-3, ifta-2, B0207.2, C40A11.6, F48E3.6, twk-14, ldb-1,
F49E12.8, mks-3, C14E2.6, Y22D7AL.4, ccch-2, ife-1, F52E4.5, ift-43, cls-1, F46C5.9, C47D12.5, C13G3.1, sax-7, VM106R.1, srt-62, Y17D7B.2, C42D4.18, nstp-6, str-243, srsx-16, fbxb-108, ZK54.3, AH9.3, Y50C1A.2, che-3,
K02B12.2, tsp-3, arf-6, F18E9.1, dyf-5, ZK813.5, F27C1.11, cey-4, fbxa-81, daf-10, F59B10.2, Y66D12A.30, fbxb-8, sbt-1, arl-13, srh-200, hot-5, fbxb-69, mapk-15, Y47G6A.32, dyf-6, T10B5.4, math-34, C54G6.2, C14A11.5,
T24C4.3, osm-5, ces-1, W01A8.6, pcdr-1, dyf-19, C48B4.3, sue-1, T14B1.1, C17E4.1, C04E7.3, fbxb-67, che-11, tppp-1, tmem-218, F44E5.4, C34F6.7, sqt-2, ethe-1, C24H12.2, Y102A11A.9, talp-3, fbxb-107, ift-20, inpp-1,
ric-19, pde-6, K07E3.9, C31H2.3, F20G2.6, C18D11.7, gasr-8, C39D10.5, F30A10.15, cng-2, ensa-1, fbxb-19, H10D18.1, zyg-8, sft-1, fbxc-20, ceph-41, clc-3

Further genes annotated to more specific terms (3):
pam-1, arrd-6, pkc-2

Identifier: WBbt:0003828
Parent terms: is a lateral ganglion right neuron; is a AWB; is a head neuron; part of amphid right sensillum
Child terms with annotated genes: amphid process (5)
